Organism: Xenopus laevis
Source: Alliance of Genome Resources disease annotations
Evidence codes: IEA electronic annotation

Associated genes (1):
- pcyt1a.L (phosphate cytidylyltransferase 1A, choline L homeolog): implicated via orthology, IEA based on PCYT1A (Hsa)

Further genes annotated to more specific terms (10):
- agpat2.L (1-acylglycerol-3-phosphate O-acyltransferase 2 L homeolog)
- agpat2.S (1-acylglycerol-3-phosphate O-acyltransferase 2 S homeolog)
- bscl2.L
- bscl2.S
- cav1.L (caveolin 1 L homeolog)
- cav1.S (caveolin 1 S homeolog)
- cavin1.L (caveolae associated protein 1 L homeolog)
- cavin1.S (caveolae associated protein 1 S homeolog)
- srebf1.L (sterol regulatory element binding transcription factor 1 L homeolog)
- srebf1.S (sterol regulatory element binding transcription factor 1 S homeolog)

Disease: congenital generalized lipodystrophy
A lipodystrophy that is characterized by extreme scarcity of subcutaneous fat, muscular hypertrophy, fatty liver, hypertriglyceremia and metabolic complications including insulin resistance.
Identifier: DOID:0050585
Synonyms: Berardinelli Seip congenital lipodystrophy; Berardinelli Seip syndrome; Berardinelli syndrome; Brunzell syndrome; Brunzell syndrome (with bone cysts); congenital generalized lipodystrophies
Parent terms: is a autosomal recessive disease; is a physical disorder; is a complete generalized lipodystrophy
Child terms with annotated genes: congenital generalized lipodystrophy type 1 (2); congenital generalized lipodystrophy type 2 (4); congenital generalized lipodystrophy type 3 (2); congenital generalized lipodystrophy type 4 (2)
